RALY-AS1 (Homo sapiens): relations recorded in curated interaction databases

RALY-AS1 interacts with TRIM25 (BioGRID) [PMID 29117863].